RALY
Homo sapiens, miEAA, NPInter precursor

microRNAs (4):
hsa-mir-122, hsa-mir-196a-2, hsa-mir-320a, hsa-mir-98
